Organism: Homo sapiens
Source: Enrichr library Jensen COMPARTMENTS
Set type: proteins located in a subcellular compartment
Resource: http://compartments.jensenlab.org/

Genes (39):
- ROR2 (ROR family WNT receptor 2)
- CLVS2 (clavesin 2)
- AP2A2 (adaptor related protein complex 2 subunit alpha 2)
- AP1S2 (adaptor related protein complex 1 subunit sigma 2)
- HBEGF (heparin binding EGF like growth factor)
- HLA-DRB1 (major histocompatibility complex, class II, DR beta 1)
- AP1B1 (adaptor related protein complex 1 subunit beta 1)
- HLA-DPB1 (major histocompatibility complex, class II, DP beta 1)
- FCGR1BP (Fc gamma receptor Ib, pseudogene)
- SGIP1 (SH3GL interacting endocytic adaptor 1)
- AP2S1 (adaptor related protein complex 2 subunit sigma 1)
- HLA-DRB5 (major histocompatibility complex, class II, DR beta 5)
- SLC18A3 (solute carrier family 18 member A3)
- EPS15 (epidermal growth factor receptor pathway substrate 15)
- AP1M2 (adaptor related protein complex 1 subunit mu 2)
- FZD4 (frizzled class receptor 4)
- LDLR (low density lipoprotein receptor)
- SH3GL2 (SH3 domain containing GRB2 like 2, endophilin A1)
- CD9 (CD9 molecule)
- WNT5A (Wnt family member 5A)
- TYRP1 (tyrosinase related protein 1)
- FZD2 (frizzled class receptor 2)
- AP2A1 (adaptor related protein complex 2 subunit alpha 1)
- AP2B1 (adaptor related protein complex 2 subunit beta 1)
- CLTC (clathrin heavy chain)
- APOB (apolipoprotein B)
- HLA-DRA (major histocompatibility complex, class II, DR alpha)
- CLVS1 (clavesin 1)
- FCGR1A (Fc gamma receptor Ia)
- AP1G1 (adaptor related protein complex 1 subunit gamma 1)
- AP1M1 (adaptor related protein complex 1 subunit mu 1)
- HLA-DQA2 (major histocompatibility complex, class II, DQ alpha 2)
- AP1S3 (adaptor related protein complex 1 subunit sigma 3)
- CD74 (CD74 molecule)
- FZD5 (frizzled class receptor 5)
- HLA-DPA1 (major histocompatibility complex, class II, DP alpha 1)
- AP2M1 (adaptor related protein complex 2 subunit mu 1)
- CD207 (CD207 molecule)
- EPN2 (epsin 2)

Set: clathrin-coated endocytic vesicle membrane
